Pathway: carnitine palmitoyltransferase I deficiency pathway
Species: Homo sapiens
Database: Rat Genome Database Pathway Ontology annotations
Description: An autosomal recessive disorder resulting from alterations in long chain fatty acid oxidation due to defects in the carnitine palmitoyltransferase 1A (CPT1A) enzyme.
Identifier: PW:0002574
Synonyms: carnitine palmitoyl transferase deficiency type I pathway
Parent terms: is a inborn error of lipid metabolism pathway; is a hypoglycemia pathway
Evidence codes: EXP inferred from experiment

Genes annotated directly: EXP from SMPDB (14):
HADHA, ACAA2, ACADS, ACADM, ACADVL, ACAT1, ACADL, CPT2, GCDH, CPT1A, ACADSB, ACSL1, HADHB, ECHS1
